Organism: Rattus norvegicus
Source: Rat Genome Database Pathway Ontology annotations
Evidence codes: ISO sequence orthology

Genes annotated directly: ISO from SMPDB (20):
Col1a1 F10 F11 F12 F13a1 F13b F2 F3 F5 F7 F8 F9 Fga Fgb Fgg Ggcx Klkb1 Plat Plg Vkorc1

Pathway: reteplase pharmacodynamics pathway
The pathway of reteplase-target interaction and of the biochemical or physiological responses to drug. Reteplase is one of several recombinant tissue plasminogen activators. Reteplase is used to treat heart attack. Genetic variations can cause differences in the response of the organism to the drug.
Identifier: PW:0002258
Parent terms: is a reteplase drug pathway
